Organism: Homo sapiens
Source: Harmonizome dataset HMDB Metabolites of Enzymes
Set type: metabolite
Association: protein-metabolite associations by manual literature curation
Measurement: association by literature curation

Genes (34):
- APOA1 (apolipoprotein A1)
- APOA4 (apolipoprotein A4)
- APOA5 (apolipoprotein A5)
- APOB (apolipoprotein B)
- APOC3 (apolipoprotein C3)
- APOE (apolipoprotein E)
- CD36 (CD36 molecule (CD36 blood group))
- CEL (carboxyl ester lipase)
- CES1 (carboxylesterase 1)
- CETP (cholesteryl ester transfer protein)
- CPT1A (carnitine palmitoyltransferase 1A)
- CPT1B (carnitine palmitoyltransferase 1B)
- CPT2 (carnitine palmitoyltransferase 2)
- DGAT1 (diacylglycerol O-acyltransferase 1)
- DGAT2 (diacylglycerol O-acyltransferase 2)
- LIPA (lipase A, lysosomal acid type)
- LIPC (lipase C, hepatic type)
- LIPE (lipase E, hormone sensitive type)
- LIPF (lipase F, gastric type)
- LIPG (lipase G, endothelial type)
- LPL (lipoprotein lipase)
- MGLL (monoglyceride lipase)
- MOGAT1 (monoacylglycerol O-acyltransferase 1)
- MOGAT2 (monoacylglycerol O-acyltransferase 2)
- MOGAT3 (monoacylglycerol O-acyltransferase 3)
- MTTP (microsomal triglyceride transfer protein)
- P4HB (prolyl 4-hydroxylase subunit beta)
- PLB1 (phospholipase B1)
- PNLIP (pancreatic lipase)
- PNLIPRP1 (pancreatic lipase related protein 1)
- PNLIPRP2 (pancreatic lipase related protein 2 (gene/pseudogene))
- PNPLA3 (patatin like domain 3, 1-acylglycerol-3-phosphate O-acyltransferase)
- PNPLA4 (patatin like domain 4, phospholipase and triacylglycerol lipase)
- SLC27A1 (solute carrier family 27 member 1)

Gene set: TG(20:3(5Z,8Z,11Z)/20:2n6/22:1(13Z))
Link: http://www.hmdb.ca/metabolites/HMDB51176
